PMC4726337-srep19705-s2.xls-up M IL-4 Vs M --Unnamed 16
Homo sapiens, Enrichr library Rummagene signatures

Study: PMC4726337
Set type: gene sets mined from supplementary tables of open-access papers
Resource: https://rummagene.com/

Labelled up (565):
ABCD1 ABR ACR ACSM5 ACTA2 ACTR6 ADAM7 ADGRL2 ADPGK ADRM1 ADSS2 AGBL1 AHI1 AHR ALS2CL ANK2 ANKEF1 ANKRD34C ANKRD42 AOPEP APOL1 APOL2 APOL3 APOL4 AQP2
ARAP2 ARHGAP15 ARHGEF25 ARHGEF5 ARID4A ASIC2 ATF7 ATG10 ATP2A1 ATP6V0D2 ATXN1 BAHCC1 BANP BCAR3 BCL11A BCL11B BCL7A BCL7C BDNF BHLHE40 BLTP3B BMF BNC2 BNIP2 BTG1
BTG2 CABP1 CABP7 CACFD1 CACNA1C CACNA1G CAPRIN2 CAVIN2 CBX7 CCDC18 CCDC57 CCDC62 CCDC86 CCL18 CCL3 CCL3L1 CCL3L3 CCL5 CCND2 CD209 CD274 CD36 CDC20 CDH2 CDH8
CDIN1 CDK2 CDKN2A CDKN2B CEP152 CEP350 CFAP418 CFLAR CHRM3 CHST1 CKMT2 CLCN7 CLIP1 CLRN1 CLSTN2 CNKSR1 CNTFR CNTNAP2 COCH COG6 COIL COTL1 CPB2 CPVL CR1
CR1L CREM CRLF3 CRTC3 CSMD2 CSNK1G1 CTSD CUX1 CXCR5 CXXC4 CYP11A1 CYP17A1 CYP19A1 CYP3A5 CYYR1 DACT2 DBH DCC DCLK2 DDN DEFB1 DENND2B DENND6A DEXI DGCR2
DGUOK DHH DHX57 DIAPH3 DIO3 DLG2 DLG5 DLGAP1 DMD DMP1 DMXL1 DNM3 DNPEP DPP3 DPYD DR1 DTYMK E2F5 ECI2 EDIL3 EDNRB EGFL7 EIF4G2 ELN EML4
ENC1 EOLA1 EOLA2 EP300 EPB41L4A EPHA4 ERCC6L2 ERCC8 ESPN ESYT1 EXD2 EYA4 FAH FAM174B FAM204A FAM221B FAM53C FAS FBLN2 FEZF1 FGF1 FILIP1 FIP1L1 FKBP1A FKBP1C
FRMD6 FRMPD4 FZD10 G0S2 GABRB3 GALNT12 GATA2 GBP5 GDF11 GEMIN4 GFER GIGYF2 GMDS GNAO1 GNAS GNG12 GNG2 GNGT1 GOLGA7B GORAB GOSR2 GPATCH3 GPSM1 GREM1 GRK6
GRM5 GRM7 GTF2A2 H1-10 HAND2 HBS1L HDAC2 HDAC7 HEATR5A HECW2 HIBADH HIVEP2 HMCN1 HMGB4 HOXA3 HOXA4 HOXC10 HSFY1 HSFY2 HSH2D HSP90B1 HSP90B2P IDH1 IDO1 IFNE
IFT88 IGFBP7 IGSF21 IKBKB IL16 IL18RAP INO80D INTS12 INTS6L IPO4 IPO7 ITCH ITGA1 ITGA9 ITGAL ITPKB ITPR2 ITPRIPL2 ITSN2 KCND3 KCNMB2 KCNN3 KCNQ2 KDM7A KIF1C
KIF20B KIF26B KIF9 KIZ KLRC4-KLRK1 KLRK1 KNL1 L3MBTL3 LANCL3 LARGE1 LAT LDHB LHFPL6 LINGO1 LIX1L LMCD1 LMF1 LMNTD2 LNX1 LOXL1 LOXL4 LPGAT1 LRCH3 LRMDA LRP8
LRRC37A LRRC37A2 LRRC37A3 LRRC37B LRRC75A LSAMP LSM3 LY86 LYZL1 LYZL2 MAP3K4 MAPRE3 MATN1 MAZ MECR MGAT3 MICOS10 MICOS10-NBL1 MMP1 MMP10 MMP25 MNT MOB2 MPRIP MRGPRF
MRM3 MRPL23 MSTO1 MTRF1 MTUS1 MVP MXI1 MYCBP MYCL MYCLP1 MYLK MYO1D MYO1G MYO3B MYT1L NANOS1 NANP NAV2 NBL1 NCAM1 NCF4 NCKAP5 NDUFB2 NHSL1 NICN1
NIPA1 NKX2-4 NPSR1 NQO2 NR1H2 NR2F2 NRG1 NRXN2 NRXN3 NTM NUAK1 NUDT4 OR13G1 OR2A1 OR2A4 OR2A42 OR2A7 OR4F16 OR4F21 OR4F29 OR4F3 OR6F1 OTUD6B OTULIN P3H1
PAGR1 PAK3 PAPPA PCBP2 PCDH15 PCDH9 PCMTD1 PCOLCE PDE11A PDE4B PDE4D PDE7B PDPK1 PDPK2P PDXDC1 PDXDC2P PDZD2 PEG3 PELP1 PEMT PFN2 PHOX2B PIK3CD PITPNB PLAAT1
PLCL2 PLD5 PLEKHA7 PLEKHO1 PLXNB3 PNISR POU2AF1 POU2F3 PPA1 PPFIBP1 PPFIBP2 PPM1A PPP1R16A PPP4R1 PRICKLE2 PRKAG1 PRKAR1B PRKCE PRKCZ PRKD1 PRR5L PRR7 PRUNE2 PTGDR2 PTGER3
PTOV1 PTPN21 PTPN22 PTPRK R3HDM2 RAB11FIP2 RAB30 RAB3IP RAB8A RABGAP1L RALY RAP1A RAPGEF4 REC8 REP15 RERE RFX3 RIMBP2 RIPK2 RNF43 ROR1 RORA RPL34 RPLP0 RPLP0P6
RPS6KB2 RUNX1 RUNX2 SACK1A SAP30L SARNP SASH1 SATB2 SCAMP5 SCIMP SDCBP2 SEMA5A SEMA6A SEPTIN4 SGO1 SGSM2 SHISA6 SHPRH SIGLEC10 SIGLEC11 SIGLEC16 SLC12A2 SLC22A4 SLC25A29 SLC25A37
SLC30A4 SLC37A1 SLC45A4 SLC47A1 SLC47A2 SLC5A2 SLC6A17 SLC9A9 SLCO5A1 SLIT3 SLX4 SNAP25 SOX1 SOX2 SOX6 SOX9 SP2 SPATA3 SPINK13 SPINK7 SPNS3 SPTBN1 SRD5A3 SRGAP3 SRI
SRRM2 SRRM3 SRSF10 SSPN SSUH2 ST8SIA6 STAB2 STAM STRIP1 STX18 SUPT4H1 SYNGR3 SYNJ2 SYT14 SYT9 TBC1D2B TBX5 TCF7L2 TENT5C TFEB TFPI2 THADA THBD THBS1 THBS2
THBS3 THOC3 THY1 TIRAP TJP1 TMA7 TMA7B TMED10 TMED7 TMED7-TICAM2 TMEFF2 TMEM132C TMEM161B TMEM220 TMEM260 TMEM61 TMEM64 TMEM72 TMPRSS11F TNFRSF10A TNFRSF10B TNFRSF10C TNFRSF10D TOX TPM1
TRIM46 TRIM7 TSHZ2 TTC16 TTC28 TTC39C TUB UBE2R2 UBE3D UBN2 USP28 USP30 USP38 UVRAG UXT VPS13C VPS53 WARS1 WDR74 WDR86 WLS WNT2 WNT5A ZBTB1 ZBTB20
ZBTB37 ZBTB40 ZBTB46 ZC3H10 ZC3H12A ZEB1 ZFTA ZFYVE28 ZNF213 ZNF334 ZNF341 ZNF593 ZNF608 ZNF775 ZNRF1
